Gene set: apigenin CTD 00007429
Species: Homo sapiens
Database: Enrichr library DSigDB
Set type: genes related to a drug: targets, kinase assay hits, perturbation signatures and literature links
Resource: http://tanlab.ucdenver.edu/DSigDB/DSigDBv1.0/

Genes (112):
MAPK1, NFE2L2, HSD17B10, CYCS, ICAM1, NPSR1, CASP8, IL1B, PIM1, PRKN, CLK3, TP63, MMP1, VDR, SENP6, PIM2, MAPK3, GSK3B, HIF1A, ERBB2, IKBKB, FBP1, CFTR, TNF, UGT1A8,
NR1H4, CYP1A1, CYP3A4, UTRN, UGT1A1, PSCA, PPARG, AKR1C4, CYP1B1, FOS, B3GALT5, CYP1A2, KDM4E, UGT1A7, RPS6KB1, GNAI1, CYP2C9, NFKB1, NR0B1, ALDH1A1, ALOX15, AKT1, HPGD, RGS12, JUN,
TP53, SMN1, VEGFA, UGT2B15, CDKN1A, CASP7, POU5F1, CYP11B1, NR1I2, NR3C1, SENP8, PGR, SULT1E1, MMP9, CDK1, SMN2, CYP19A1, UGT1A10, IL4, CASP3, CASP9, UGT1A9, CAT, POLK, CD40,
CDKN2C, AR, RELA, VCAM1, CCN5, ARNT, BAX, BIRC3, CYBB, TP73, PRKAA1, STK16, CYP2C19, TDP1, APAF1, ESR2, AHR, HSD3B2, NFKBIA, NFKBIB, GEM, CCNB1, PPARD, PARP1, MAPT,
CXCL12, ABCC1, ESR1, SELE, BCL2, CYP21A2, BRCA1, TP53I3, GCLC, SENP7, CYP17A1, SULT1A1
